Organism: Homo sapiens
Source: Harmonizome
gene-disease co-occurrence scores from text-mining biomedical abstracts

## intracranial structure hemangioma
Genes: RAET1E, FLT1

## corneal staphyloma
Genes: KMT2B, SKP1

## renal artery atheroma
Genes: BGN, DCN, CST3, NOS3

## trachea adenoid cystic carcinoma
Genes: PGRMC1

## adenosquamous gallbladder carcinoma
A gallbladder carcinoma that derives_from squamous cells and gland-like cells. (Human Disease Ontology, DOID_5627)
Genes: PCNA, CTSD

## choriocarcinoma of ovary
Genes: SRY, ENO2, CSH1, CSH2

## vitreoretinal dystrophy
Genes: FBLN1, NR2E3, COL11A1, SKP1, COL2A1

## photoallergic dermatitis
Genes: AADACL3, AGPS, ATP12A, ATP4A, PPARG, PTGS2

## form agnosia
An agnosia that is a loss of the ability to perceive a whole object while perceiving only parts of details. (Human Disease Ontology, DOID_0060142)
Genes: KCNT1

## frontal sinus inverted papilloma
Genes: KRT13, KRT5

## cyclothymic disorder
A bipolar disorder that involves recurrent hypomanic and dysthymic episodes, but no full manic episodes or full major depressive episodes. (Human Disease Ontology, DOID_845)
Genes: BPI, HTR2C, HTR2A, DRD4, MMP12

## vulvar proximal-type epithelioid sarcoma
Genes: CD34

## orbit sarcoma
Genes: MYOG, MB, NF1

## prostate stromal sarcoma
A stromal sarcoma and sarcoma of prostate and tumor of specialized prostatic stroma that is located_in the prostate. (Human Disease Ontology, DOID_7152)
Genes: PGR, CD34

## idiopathic corneal edema
Genes: KRT8

## partial optic atrophy
Genes: UPB1, CLEC3A, CLEC2B, CLEC10A

## perforated corneal ulcer
Genes: PLAU, CD68, PLG, EGFR

## expressive language disorder
A language disorder that involves difficulties with verbal and written expression characterized by an ability to use expressive spoken language that is markedly below the appropriate level for the mental age, but with a language comprehension that is within normal limits. (Human Disease Ontology, DOID_11385)
Genes: DCXR, PPT1, FOXP2, FUS

## frontal convexity meningioma
Genes: MIB1, IDH1, GFAP

## bietti crystalline corneoretinal dystrophy
OMIM mapping confirmed by DO. [SN]. (Human Disease Ontology, DOID_0050664)
Genes: CYP4V2, POR, PPIG

## adult oligodendroglioma
Genes: IDH2, IDH1

## adult mesoblastic nephroma
A mixed neoplasm that is seen mostly in early infancy and that consists of classic and cellular (atypical) variants. (Human Disease Ontology, DOID_2678)
Genes: CD24, CD34

## vertebral artery insufficiency
Genes: SCAI, NCBP3, NCOA1, APOB

## bone giant cell sarcoma
A malignant giant cell tumor that is composed_of multinucleated giant cells. (Human Disease Ontology, DOID_4719)
Genes: TP53, ACP3

## oral tuberculosis
A gastrointestinal tuberculosis that involves formation of painful ulcerative mucosal lesions located_in tongue, located_in palate, located_in maxilla or located_in mandible. (Human Disease Ontology, DOID_402)
Genes: IL2, CD4

## obsessive-compulsive disorder
An anxiety disorder that involves unwanted and repeated thoughts, feelings, ideas, sensations (obsessions), or behaviors that make them feel driven to do something (compulsions). (Human Disease Ontology, DOID_10933)
Genes: NF1

## histrionic personality disorder
A personality disorder that is characterized by a pattern of excessive emotionality and attention-seeking, including an excessive need for approval and inappropriately seductive behavior, usually beginning in early adulthood. (Human Disease Ontology, DOID_334)
Genes: KNTC1, HMBS, OPRM1

## fibrogenesis imperfecta ossium
A syndrome that involves abnormality of collagen synthesis in lamellar bones, with manifestations limited to the skeleton. The initial symptom is frequently spontaneous fractures. (Human Disease Ontology, DOID_0080040)
Genes: ALPG, ALPP, ALPL

## epstein-barr virus hepatitis
A viral hepatitis that results_in inflammation, located_in liver, has_material_basis_in Human herpesvirus 4 and has_symptom headache, has_symptom fatigue, has_symptom fever, has_symptom abdominal pain, has_symptom nausea, and has_symptom jaundice. (Human Disease Ontology, DOID_0050204)
Genes: AHSG, TF, ALPG, ALPP, ALPL, F2

## sarcomatosis of the meninges
Genes: GFAP


Collection: DISEASES Text-mining Gene-Disease Association Evidence Scores
